Organism: Bos taurus
Source: Gene Ontology annotations
Aspect: biological process
Evidence codes: IEA electronic annotation

Genes annotated directly: involved in, IEA (6):
MYOCD, NOTCH1, NOTCH4, SIRT1, NOTCH2, OLFM2

Further genes annotated to more specific terms (4):
GPER1 EFEMP2 SHH ENG

GO term: positive regulation of smooth muscle cell differentiation
Any process that activates or increases the frequency, rate or extent of smooth muscle cell differentiation.
Identifier: GO:0051152
Synonyms: up regulation of smooth muscle cell differentiation; up-regulation of smooth muscle cell differentiation; upregulation of smooth muscle cell differentiation
Parent terms: is a positive regulation of muscle cell differentiation; is a regulation of smooth muscle cell differentiation
Regulates: positively regulates smooth muscle cell differentiation
Child terms with annotated genes: positive regulation of vascular associated smooth muscle cell differentiation (3); positive regulation of ureter smooth muscle cell differentiation (1); positive regulation of kidney smooth muscle cell differentiation (1)
